Organism: Drosophila melanogaster
Source: Gene Ontology annotations
Aspect: biological process
Evidence codes: IMP mutant phenotype

Genes annotated directly (2):
- Osi17 (Osiris 17): involved in, IMP (positively regulates imaginal disc-derived wing morphogenesis) PMID:38367779
- by (blistery): involved in, IMP PMID:15030759

GO term: positive regulation of cell-cell adhesion mediated by integrin
Any process that activates or increases the frequency, rate, or extent of cell-cell adhesion mediated by integrin.
Identifier: GO:0033634
Synonyms: positive regulation of cell-cell adhesion mediated by integrin complex
Parent terms: is a positive regulation of cell-cell adhesion; is a positive regulation of cell adhesion mediated by integrin; is a regulation of cell-cell adhesion mediated by integrin
Regulates: positively regulates cell-cell adhesion mediated by integrin
